Organism: Caenorhabditis elegans
Source: WormEnrichr library Coexpression Predicted GO Biological Process 2018
Set type: genes predicted for the term from their co-expression with genes already linked to it

Genes (192):
mig-15, mps-2, pbrm-1, ftt-2, syx-3, ldb-1, mig-2, ceh-6, grdn-1, rhgf-2, cht-1, sdn-1, lgl-1, unc-84, let-60, cav-1, kal-1, lsy-2, casc-3, epg-7, fkb-1, cwn-1, madd-2, elt-3, efn-2,
ergi-1, hmr-1, ergi-3, hmg-1.2, fox-1, pix-1, ags-3, ttx-1, unc-112, F54E7.9, ceh-32, gldi-4, hmg-1.1, cog-1, ptrn-1, sup-37, ntl-2.1, unc-115, sym-2, lin-26, spc-1, kin-32, elks-1, dpy-27, rho-1,
exc-4, his-71, elt-1, apb-1, lrch-1, cfz-2, egl-30, unc-130, rgl-1, C56E6.2, zag-1, dsh-1, hrpa-2, mig-13, hbl-1, wts-1, his-72, plr-1, dpy-17, aps-2, unc-70, lin-66, vab-23, smp-1, plx-2,
cls-3, atf-2, ceh-48, unc-97, mig-10, unc-62, ebax-1, lin-40, sax-3, col-121, gei-4, unc-6, alg-1, ceh-27, ham-2, cam-1, sox-2, cnt-2, coh-1, hst-3.2, ksr-1, crb-1, vav-1, cwn-2, elt-6,
mbk-2, cdc-14, cdc-25.2, iff-2, rabr-1, tsp-21, lin-39, obr-3, epg-9, ajm-1, arx-6, arf-1, pkn-1, nsy-4, lin-10, cki-1, let-607, syd-2, dlg-1, lgg-1, apl-1, dct-1, ceh-13, tag-196, pros-1,
ptp-3, let-19, mec-6, lin-17, nhr-49, exc-9, ddr-1, goa-1, sucl-1, unc-129, vab-3, let-526, ain-1, F14B4.1, flh-2, daf-19, toca-1, ceh-20, pptr-1, ced-10, sup-12, mab-20, syg-2, tlp-1, egl-9,
unc-5, mec-8, ced-11, cyn-5, ina-1, asd-2, cst-1, let-381, dgn-1, hpl-1, ceh-34, aqp-2, F47G4.4, chd-3, pmk-3, sor-1, ceh-16, afd-1, puf-9, hlb-1, frm-2, klp-11, C17H11.6, nsy-1, jmjd-3.1,
egl-5, Y67D8C.9, dep-1, cap-1, nab-1, dhcr-7, eya-1, nhr-25, lgg-2, hmp-1, tbx-2, eat-16, pha-4, dpy-22, pmk-1, epc-1, cbp-1

Gene set: muscle cell differentiation (GO:0042692)
